Relations of Homo sapiens MYOG in MSigDB transcription factor motif sets, through Pathway Commons

MYOG controls expression of AARSD1; ABTB3; ADAM11; ADAMTS8; AGO1; ALDH1A2; ALG10; ALG6; AMBN; ANGPT1; ANKRD1; ANKRD2; AP5M1; AQP5; ARHGAP33; ARID1A; ARV1; ATOH8; ATP1B1; ATP5F1B; ATP6V0C; AXL; BCAS3; BEST3; BMPR2.
MYOG controls expression of BNIP3; C11orf87; C12orf50; C1QA; CA7; CABP1; CACNB1; CACNG3; CADM1; CALD1; CASQ1; CCDC177; CCDC85B; CCNL2; CD247; CDH3; CDH5; CDK6; CDKN2C; CDON; CHRNE; CIC; CLC; CNP; COL1A1.
MYOG controls expression of COL2A1; COL4A3; COL4A4; COL4A5; COL4A6; CPT1A; CREB5; CREBL2; CRIP2; CTNND2; CYLD; CYP26A1; DAAM1; DACT3; DAXX; DBP; DCT; DCX; DDAH1; DDHD1; DDIT4; DENND4C; DES; DGKZ; DHCR24.
MYOG controls expression of DLL4; DLX1; DLX5; DMPK; DNHD1; DOCK9; DPF3; DTNB; EBF2; EDA; EDC4; EFNA4; EHF; EIF4G2; ELAVL2; ELAVL3; ELK3; EMSY; EMX1; ENO3; EPB41L5; EPHA2; EPHB2; EPN2; ERBB4.
MYOG controls expression of ERF; ERH; ESCO1; ETFB; EXOC5; EXT1; EYA1; FBLIM1; FBXL20; FEZF2; FGF10; FGR; FKBP11; FLI1; FLRT1; FMNL1; FOXP2; FSCN2; FUT11; FXYD1; GARRE1; GFRA1; GGN; GGNBP2; GJA1.
MYOG controls expression of GJA5; GNAT1; GNB3; GNB4; GNG8; GPA33; GPR162; GPR37L1; GRAP2; GRHL3; GRIA3; GRIK3; GSTCD; GTF2A1; HEXIM1; HEYL; HIC2; HID1; HMGA2; HMGB1; HMGN2; HOXA10; HOXA2; HOXB1; HOXC4.
MYOG controls expression of HOXC6; HRC; HSD11B2; HSD3B7; HTN1; HTR7; IGF1; IGF2BP1; IGSF22; IGSF3; IGSF8; IL10; ILF3; INHA; INO80; ITSN2; JUP; KAZALD1; KCNA2; KCNIP2; KCNIP3; KCNQ1DN; KCNQ4; KCTD15; KLF7.
MYOG controls expression of KRT15; KRT75; KTN1; LDB3; LGI1; LINC03124; LMO1; LMOD1; LOXL4; LRATD1; LRP10; LRP5; MACROD1; MAMSTR; MANEAL; MAP1A; MAPK9; MAST1; MBD6; MBNL1; MBNL2; MCMBP; MEIS2; MFSD13A; MITF.
MYOG controls expression of MPP2; MPPED2; MYF5; NAV3; NBL1; NCAM1; NDST4; NEDD4L; NEGR1; NFIB; NFYB; NKX6-2; NLK; NOL4; NOL9; NR1D1; NR2E1; NSG2; NSMCE1; NUMB; OLAH; OLFM2; OSR1; OTP; P3H3.
MYOG controls expression of PAK6; PARD3B; PAX2; PCF11; PCGF5; PCLAF; PDE1B; PHF6; PICALM; PIP4K2A; PKN1; PLA1A; PLEKHA4; PLPP1; PODN; POLR3GL; POU3F3; PRDM8; PRKACA; PROX1; PSMC3IP; PSTPIP1; PTPRJ; RAB35; RAB3C.
MYOG controls expression of RAPGEF3; RARA; RHOD; RING1; RNF152; RNF19B; RNF213; RNF220; RPLP1; RRAD; RRAGC; RTKN; RUNDC1; RUNX3; RUSC1-AS1; S100A8; SALL1; SALL3; SCNN1G; SELPLG; SEPTIN10; SERPINH1; SETD2; SEZ6; SGIP1.
MYOG controls expression of SH3BGRL3; SHCBP1L; SIPA1; SKA2; SLC1A3; SLC26A10P; SLC2A12; SLC30A10; SLC30A3; SLC30A8; SLC35F2; SLC37A4; SLC39A9; SLC5A3; SMOC1; SORCS1; SORT1; SOST; SOWAHC; SPATA31H1; SPI1; SPINK5; SPRY4; SPTB; SRCIN1.
MYOG controls expression of SRSF6; SRSF8; ST3GAL5; STARD13; STAT5A; STIM1; STK40; SUMO2; SV2B; SYNE3; SYNPO2L; SYT4; SYT6; TAS1R1; TBX10; TCF12; TCF7L2; TEAD4; TGFB3; TGIF1; TIGAR; TJP1; TLE4; TMEM125; TNFAIP1.
MYOG controls expression of TNFAIP8L1; TNNT3; TOM1; TPCN1; TRIM62; TRIM8; TRPV3; TTC13; TUBB4A; TUFT1; UACA; UBTF; UNC45B; VAMP2; VEZF1; VIS1; VWA1; WDR25; WDTC1; WFIKKN2; WNK4; WNT10B; WNT9A; XYLT1; YARS1.
MYOG controls expression of ZBTB16; ZBTB18; ZBTB25; ZC2HC1C; ZCCHC24; ZFP36L1; ZFP91; ZFYVE9; ZIC1; ZIC4; ZMYND8; ZNF281.
MYOG has its expression controlled by ATP12A; EN1; GATA1; IRF1; ITGAL; MEF2A; MYB; PITX2; POU6F1.